Organism: Mus musculus
Source: MSigDB 2026.2.Mm, Mammalian Phenotype Ontology

Members (57):
Vamp4 Hspb8 Ldha Nr3c1 Dusp14 Myzap Pdgfra Snord50a Pik3cb Tbc1d25 Dennd1b Fbxw5 Grb10 Hlx Cldn18 Snord50b Rap1gds1 Igf2r Atp7a Adgrf5 Kcnab3 Wwtr1 Scn5a Ccdc33 Spin4
Mark2 Ids Nek6 Hey2 Mtg1 Npc1 Tlr4 Adk Impact Padi6 Ltbp4 Twist2 Fstl1 Kcnd1 Spp1 Hck Klf3 Siglec1 Thbd Ecsit Lrrc8a Apbb2 Npc2 Csrp3 Rnf34
Gpi1 Ace2 Ptger4 Ppargc1a Nfe2l2 Ncoa1 Gpc3

Gene list: MP_ENLARGED_LUNG
increased size of the lung compared to controls
Exact source: MP:0004882
